# Hnrnpa3

Organism: Mus musculus
Source: miEAA, miRTarBase mature

microRNAs (3):
- mmu-miR-186-5p
- mmu-miR-669f-3p
- mmu-miR-466f-3p
